Congenital absence of spleen
Homo sapiens, Enrichr library DisGeNET

Set type: genes associated with a disease
Resource: https://www.disgenet.org

Genes (18):
RPSA, WNT3, ZIC3, HP, STIM1, MPO, ORAI1, AIRE, GDF1, MYCN, GUCY2C, DNAI1, HLX, PBX1, ACE, MKS1, NPHP3, NKX2-5
